Organism: Homo sapiens
Source: miEAA, NPInter mature

microRNAs (8):
- hsa-miR-144-3p
- hsa-miR-27b-3p
- hsa-miR-216a-3p
- hsa-miR-374b-3p
- hsa-miR-370-3p
- hsa-miR-374a-3p
- hsa-miR-3681-3p
- hsa-miR-136-3p

microRNA set: NLN
